Organism: Caenorhabditis elegans
Source: WormEnrichr library Coexpression Predicted GO Biological Process 2018
Set type: genes predicted for the term from their co-expression with genes already linked to it

Genes (200):
aat-5, abts-3, acy-1, acy-2, acy-3, aex-3, amt-3, atgp-1, avr-14, B0198.3, bug-1, cab-1, cal-4, camt-1, cca-1, ccb-1, cccp-1, cdk-14, cdka-1, ceh-14, ceh-18, ceh-24, cfi-1, cha-1, che-12,
cho-1, ckk-1, ckr-2, clip-1, cmk-1, cpna-5, daf-37, daf-5, deb-1, dep-1, dgk-1, dlk-1, dop-1, dop-2, dop-3, dop-5, dyc-1, dyn-1, eat-4, egl-10, egl-19, egl-2, egl-21, egl-44, egl-8,
exc-5, exc-7, F10E7.9, F21D12.3, F54C9.7, feh-1, flp-1, flp-18, frm-3, gar-1, gar-2, gar-3, gbb-1, gbb-2, glc-3, glr-3, glr-5, gnrr-4, gpa-7, gpb-1, gpcp-1, grk-2, hda-4, hif-1, hlh-30,
ida-1, jac-1, jnk-1, jph-1, K09E9.4, kcc-2, kin-1, kin-2, kin-29, kin-36, klu-1, lad-2, lgc-39, lgc-46, lgc-50, lgc-56, lin-14, lin-18, lin-2, lin-59, lron-14, M03C11.1, madd-2, madd-4, mapk-15,
marc-5, mca-3, mec-1, mef-2, mgl-2, mgl-3, mrp-1, nca-2, ncx-4, nep-2, nhr-3, nhr-6, nkb-1, nlg-1, nlp-14, npr-16, npr-3, olrn-1, pck-1, pde-1, pde-3, pde-4, pde-6, pdfr-1, pkc-1,
plc-1, plx-2, ptl-1, ptp-3, qui-1, rab-3, rbf-1, rga-6, rig-6, rimb-1, sad-1, saeg-1, sbt-1, scd-2, sem-4, ser-3, slo-1, slo-2, sma-9, snf-11, sng-1, snt-1, snt-4, soc-2, sol-1,
sta-1, svh-5, syd-1, syg-1, tag-180, tax-6, tbc-16, tbc-8, tmc-1, tom-1, tpa-1, trk-1, trp-1, trp-2, tub-2, twk-17, twk-39, tyra-3, ubc-17, ubc-21, unc-10, unc-103, unc-104, unc-13, unc-14,
unc-16, unc-17, unc-18, unc-2, unc-25, unc-31, unc-36, unc-41, unc-43, unc-44, unc-49, unc-51, unc-53, unc-58, unc-64, unc-7, unc-70, unc-73, unc-77, unc-79, unc-80, unc-82, unc-9, zag-1, zfh-2

Set: positive regulation of ion transport (GO:0043270)
